Organism: Homo sapiens
Source: DisGeNET, all sources
Class: Finding

Score 0.1 to 0.3 (12):
- MT-ATP6 (mitochondrially encoded ATP synthase 6)
- MT-ND1 (mitochondrially encoded NADH dehydrogenase 1)
- MT-ND2 (mitochondrially encoded NADH dehydrogenase 2)
- MT-ND3 (mitochondrially encoded NADH dehydrogenase 3)
- MT-ND4 (mitochondrially encoded NADH dehydrogenase 4)
- MT-ND5 (mitochondrially encoded NADH dehydrogenase 5)
- MT-ND6 (mitochondrially encoded NADH dehydrogenase 6)
- MT-TK (mitochondrially encoded tRNA lysine)
- MT-TL1 (mitochondrially encoded tRNA leucine 1 (UUA/G))
- MT-TV (mitochondrially encoded tRNA valine)
- MT-TW (mitochondrially encoded tRNA tryptophan)
- OGDH (oxoglutarate dehydrogenase)

Disease: Abnormality of Krebs cycle metabolism
UMLS: C4021795
